Organism: Homo sapiens
Source: Harmonizome dataset HMDB Metabolites of Enzymes
Set type: metabolite
Association: protein-metabolite associations by manual literature curation
Measurement: association by literature curation

Genes (9):
SLC16A10, TARS1, HACL2, THNSL1, TARS3, SDS, TARS2, SLC1A4, SDSL

Gene set: L-Threonine
An optically active form of threonine having L-configuration. (Chemical Entities of Biological Interest Ontology, CHEBI_16857)
Link: http://www.hmdb.ca/metabolites/HMDB00167
